# CGGAUCC

Organism: Mus musculus
Source: miEAA, miRBase Seed family mature

microRNAs (1):
- mmu-miR-127-3p
